Disease: Emery-Dreifuss muscular dystrophy
Species: Rattus norvegicus
Database: Alliance of Genome Resources disease annotations
Description: A muscular dystrophy that chiefly affects muscles used for movement (skeletal) and heart (cardiac) muscle.
Identifier: DOID:11726
Synonyms: benign scapuloperoneal muscular dystrophy with cardiomyopathy; benign scapuloperoneal muscular dystrophy with early contractures; EDMD; Emery Dreifuss syndrome; Emery-Dreifuss type muscular dystrophy; humeroperoneal neuromuscular disease
Parent terms: is a muscular dystrophy
Child terms with annotated genes: scapuloperoneal myopathy (8); X-linked Emery-Dreifuss muscular dystrophy 1 (1); autosomal dominant Emery-Dreifuss muscular dystrophy 4 (1); autosomal dominant Emery-Dreifuss muscular dystrophy 5 (1); X-linked Emery-Dreifuss muscular dystrophy 6 (1); autosomal dominant Emery-Dreifuss muscular dystrophy 7 (1); Autosomal Emery-Dreifuss Muscular Dystrophy (3)
Evidence codes: IEA electronic annotation

Associated genes (12):
- Emd (emerin): implicated via orthology, IEA based on EMD (Hsa)
- Hook1 (hook microtubule-tethering protein 1): implicated via orthology, IEA based on zyg-12 (Cel)
- Hook2 (hook microtubule-tethering protein 2): implicated via orthology, IEA based on zyg-12 (Cel)
- Hook3 (hook microtubule-tethering protein 3): implicated via orthology, IEA based on zyg-12 (Cel)
- Lemd1 (LEM domain containing 1): implicated via orthology, IEA based on emr-1 (Cel)
- Lemd3 (LEM domain containing 3): implicated via orthology, IEA based on lem-2 (Cel)
- Lmna (lamin A/C): implicated via orthology, IEA based on LMNA (Hsa), Lmna (Mmu), lmn-1 (Cel)
- Lmnb1 (lamin B1): implicated via orthology, IEA based on lmn-1 (Cel)
- Lmnb2 (lamin B2): implicated via orthology, IEA based on lmn-1 (Cel)
- Syne1 (spectrin repeat containing nuclear envelope protein 1): implicated via orthology, IEA based on Msp300 (Dme), anc-1 (Cel)
- Syne2 (spectrin repeat containing nuclear envelope protein 2): implicated via orthology, IEA based on anc-1 (Cel)
- Zmpste24 (zinc metallopeptidase STE24): implicated via orthology, IEA based on Zmpste24 (Mmu)

Further genes annotated to more specific terms (9):
Fhl1, Myh13, Myh15, Myh3, Myh4, Myh6, Myh7, Myh7b, Tmem43
